Organism: Bos taurus
Source: Gene Ontology annotations
Aspect: molecular function
Evidence codes: IEA electronic annotation

Genes annotated directly (1):
- GALE (UDP-galactose-4-epimerase): enables, IEA

GO term: UDP-N-acetylglucosamine 4-epimerase activity
Catalysis of the reaction: UDP-N-acetyl-D-glucosamine = UDP-N-acetyl-D-galactosamine.
Identifier: GO:0003974
Parent terms: is a racemase and epimerase activity, acting on carbohydrates and derivatives
